Organism: Homo sapiens
Source: Harmonizome dataset Pathway Commons Protein-Protein Interactions
Set type: interacting protein
Association: protein-protein associations from low-throughput or high-throughput protein-protein interaction data
Measurement: association by data aggregation

Genes (80):
NUP188, UBC, CSNK2A1, TTLL12, POLR2G, FTO, C11orf58, SART1, AHCYL2, RNF138, DDX24, LARP7, PEX5, RNH1, MRPS11, LRRC1, RAD54L2, HAUS2, PRPF31, SCRIB, CHEK1, HCFC1, TCOF1, CNN3, EPB41L3,
HOXB9, UBA5, MRPL44, MEPCE, MRPS16, PPM1G, PSME3IP1, GPHN, RRBP1, PPP2R2C, CTTN, SLX4, GFM2, DNAJC9, ANKRD17, UBE2O, ZNF282, DMWD, DEPDC7, PARK7, CSNK2B, UBR5, SLX1B, RANGAP1, AKAP11,
MRPL41, GPN3, CWC15, GYS1, ALKBH2, TUBGCP3, GFM1, PARP1, MRPL15, PPP2R2D, MICU1, GNPAT, AASDHPPT, NUP93, SLC5A3, TBC1D4, PIN1, ATG7, MRPL58, GPATCH4, NRDC, TK1, FARSB, MRPS31, MRPS21,
ELAVL1, HOXC9, PLS3, PDCD2L, MRPL9

Gene list: SDE2
SDE2 telomere maintenance homolog (S. pombe).  (NCBI Entrez Gene Database, 163859)
Link: http://www.ncbi.nlm.nih.gov/gene/163859
